Organism: Caenorhabditis elegans
Source: Alliance of Genome Resources curated wild-type expression

Genes expressed here (12):
- lin-22 (Helix-loop-helix protein lin-22): (L2 larva Ce, RNA in situ) PMID:29108019
- cye-1 (G1/S-specific cyclin-E): (Nematoda Life Stage, immunohistochemistry) PMID:12606285
- peb-1 (FLYWCH-type zinc finger-containing protein peb-1): (Nematoda Life Stage, immunohistochemistry) PMID:15581870
- ceh-16 (Homeobox protein engrailed-like ceh-16): (Nematoda Life Stage, in situ reporter) PMID:15659483
- egl-18 (Putative transcription factor egl-18): (Nematoda Life Stage, in situ reporter) PMID:23633508
- lin-14 (Protein lin-14): (Nematoda Life Stage, immunohistochemistry) PMID:1916265; (Nematoda Life Stage, immunohistochemistry) PMID:2922060
- nhr-168 (Nuclear Hormone Receptor family): (Nematoda Life Stage, in situ reporter) PMID:11997343
- hbl-1 (C2H2-type domain-containing protein;Hunchback-like protein): (Nematoda Life Stage, in situ reporter) PMID:9917360
- cdh-3 (Cadherin-3): (Nematoda Life Stage, in situ reporter) PMID:9012534
- rnt-1 (Runt-related transcription factor rnt-1): (Nematoda Life Stage, in situ reporter) PMID:16236764
- ceh-13 (Homeobox protein ceh-13): (Nematoda Life Stage, immunohistochemistry) PMID:10068646
- lon-3 (Cuticle collagen lon-3): (Nematoda Life Stage, in situ reporter) PMID:12019225

Structure: H2R
Seam hyopdermal cell, postemb. blast cell, L1 deirid socket
Identifier: WBbt:0004763
Parent terms: is a seam cell; is a embryonic cell; is a H cell
